Disease: neuronal ceroid lipofuscinosis 1
Species: Drosophila melanogaster
Database: Alliance of Genome Resources disease annotations
Description: A neuronal ceroid lipofuscinosis that is characterized by variable age of onset of symptoms (progressive dementia, seizures, and progressive visual failure) and lipopigment pattern of granular osmiophilic deposits, and has material basis in homozygous or compound heterozygous mutation in the PPT1 gene on chromosome 1p34.
Identifier: DOID:0110721
Synonyms: CLN1; INCL; infantile neuronal ceroid lipofuscinosis (INCL); neuronal ceroid lipofuscinosis 1, infantile; neuronal ceroid lipofuscinosis 1, variable age of onset; neuronal ceroid lipofuscinosis, infantile
Parent terms: is a autosomal recessive disease; is a neuronal ceroid lipofuscinosis
Evidence codes: IEA electronic annotation

Associated genes (2):
- Cln3 (Cln3): implicated, CEA (Cln3<ΔMB1>) PMID:26387958
- Ppt1 (Palmitoyl-protein thioesterase 1): implicated, CEA (Df(1)446-20|Ppt1<A179T>) PMID:16452138; CEA (Df(1)446-20|Ppt1<S77F>) PMID:16452138; CEC (P{GD3286}unspecified) PMID:21203506; 9 more | implicated via orthology, IEA based on PPT1 (Hsa), Ppt1 (Mmu)
